Organism: Drosophila melanogaster
Source: Gene Ontology annotations
Aspect: biological process
Evidence codes: IMP mutant phenotype

Genes annotated directly (1):
- Prp40 (pre-mRNA processing factor 40): involved in, IMP (has input FB:FBgn0001195; has input FB:FBgn0001196; has input FB:FBgn0001198; has input FB:FBgn0001199; has input FB:FBgn0001200) PMID:32094262

Further genes annotated to more specific terms (7):
TfIIB TfIIEalpha Polr2A Trf2 Tbp TfIIEbeta Ada2b

GO term: mRNA transcription
The cellular synthesis of messenger RNA (mRNA) from a DNA template.
Identifier: GO:0009299
Synonyms: cellular mRNA transcription
Parent terms: is a DNA-templated transcription; is a mRNA metabolic process
Child terms with annotated genes: mRNA transcription by RNA polymerase II (7)
